Organism: Rattus norvegicus
Source: miRecords validated targets

Validated targets (2):
- Syt4 (synaptotagmin 4): PMID 18258830
- Tp53 (tumor protein p53): PMID 20062521

microRNA: rno-miR-30e
